Relations of Saccharomyces cerevisiae MTG1 in curated interaction databases, through Pathway Commons

MTG1 interacts with CCR4 (BioGRID) [PMID 29158339]; NAB2 (BioGRID) [PMID 19840948]; TAF5 (IntAct/BioGRID) [PMID 21734642]; TAF6 (IntAct/BioGRID) [PMID 21734642]; TAF9 (IntAct) [PMID 21734642].